GO term: regulation of single strand break repair
Species: Mus musculus
Database: Gene Ontology annotations
Description: Any process that modulates the frequency, rate or extent of single strand break repair.
Identifier: GO:1903516
Parent terms: is a regulation of DNA repair
Regulates: regulates single strand break repair
Child terms with annotated genes: positive regulation of single strand break repair (1)
Aspect: biological process
Evidence codes: IMP mutant phenotype

Genes annotated directly (1):
- Parp1 (poly (ADP-ribose) polymerase family, member 1): acts upstream of or within, IMP PMID:25378300

Further genes annotated to more specific terms (1):
Whr1
